Organism: Homo sapiens
Source: DSigDB
Evidence: ChEMBL activity

Targets (4):
- CYP1A2 (cytochrome P450 family 1 subfamily A member 2)
- CYP2C19 (cytochrome P450 family 2 subfamily C member 19)
- CYP2D6 (cytochrome P450 family 2 subfamily D member 6 (gene/pseudogene))
- CYP3A4 (cytochrome P450 family 3 subfamily A member 4)

Compound: PERHEXILINE
